# HULC

Organism: Homo sapiens
Source: miEAA, NPInter mature

microRNAs (16):
- hsa-miR-1180-3p
- hsa-miR-1236-3p
- hsa-miR-148b-3p
- hsa-miR-203a-3p
- hsa-miR-27a-3p
- hsa-miR-27b-3p
- hsa-miR-370-3p
- hsa-miR-372-3p
- hsa-miR-373-3p
- hsa-miR-377-3p
- hsa-miR-383-5p
- hsa-miR-4277
- hsa-miR-516b-3p
- hsa-miR-548k
- hsa-miR-586
- hsa-miR-622
